Organism: Canis lupus familiaris
Source: Gene Ontology annotations
Aspect: molecular function
Evidence codes: IBA biological aspect of ancestor; IEA electronic annotation; ISS sequence or structural similarity

Genes annotated directly (4):
- BSND (barttin CLCNK type accessory subunit beta): contributes to, IEA
- CFTR (CF transmembrane conductance regulator): enables, IEA; ISS
- CLCN4: enables, IBA; IEA
- CLIC3: enables, IBA; IEA

Genes annotated directly: enables, IEA (28):
ANO3, CLCA2, ANO6, TTYH3, SLC26A9, SLC26A7, ANO1, ANO4, TTYH1, CLCN7, SLC26A8, CLCNK, SLC26A11, ANO7, SLC1A4, ANO2, ANO5, CLIC6, GABRB2, BEST1, A0A8I3Q383, CLCN6, ANO8, CLCN5, CLCC1,
TTYH2, CLCN3, ANO9

Genes annotated directly: enables, IBA (4):
- CLIC4
- LOC119870527
- A0A8I3MPJ5
- A0A8I3NY67

Genes annotated directly: enables, IEA; IBA (4):
BEST4, CLIC2, BEST3, BEST2

Further genes annotated to more specific terms (21):
A0A8I3PIM9, CLCA1, CLCA4, CLCN1, CLCN2, CLNS1A, GABRA2, GABRA3, GABRA5, GABRB1, GABRB3, GABRD, GABRE, GABRP, GABRQ, GLRA1, GLRA2, GLRA3, GLRA4, GLRB, TMC4

GO term: chloride channel activity
Enables the energy-independent facilitated diffusion of a chloride ion through a transmembrane aqueous pore or channel.
Identifier: GO:0005254
Parent terms: is a monoatomic anion channel activity; is a chloride transmembrane transporter activity
Child terms with annotated genes: intracellularly calcium-gated chloride channel activity (14); voltage-gated chloride channel activity (8); intracellularly ATP-gated chloride channel activity (1); extracellularly glycine-gated chloride channel activity (5); GABA-gated chloride ion channel activity (10); glycine-gated chloride ion channel activity (2); volume-sensitive chloride channel activity (3)
